Organism: Gallus gallus
Source: Gene Ontology annotations
Aspect: molecular function
Evidence codes: IDA direct assay

Genes annotated directly (1):
- NMU (neuromedin U): enables, IDA PMID:1788145

GO term: type 1 neuromedin U receptor binding
Binding to a type 1 neuromedin U receptor.
Identifier: GO:0031839
Parent terms: is a neuromedin U receptor binding
